Organism: Homo sapiens
Source: Harmonizome dataset WikiPathways Pathways 2014
Set type: pathway

Genes (66):
PRKCA, CHUK, MMP9, RHOA, FOXO1, PRKCB, DIAPH1, CYCS, TIRAP, MAPK14, IRAK4, MSR1, MAPK3, ATF2, ALPL, IRS1, MAP2K1, NFKB1, EZR, SHC1, LGALS3, NFKBIA, NOS3, DDOST, IKBKB,
CASP3, PRKCD, SMAD3, RELA, JUN, HIF1A, MMP2, INSR, INHBB, MMP14, STAT5B, SP1, ROCK1, AKT1, MMP7, SRC, SMAD2, CASP9, STAT1, STAT5A, NOS2, MAPK1, SOD1, AGER, INS,
EGFR, CASP8, RAC1, MMP13, FOXO4, NCF1, MAPK8, PLA2G4A, MSN, PRKCZ, STAT3, JAK2, RAF1, MAPK9, CDC42, MYD88

Gene set: AGE/RAGE pathway(Homo sapiens)
Link: http://www.wikipathways.org/instance/WP2324_r78487
